microRNA set: cholesterol O-acyltransferase activity (GO:0034736)
Species: Homo sapiens
Database: miEAA, GO Annotations indirect mature

microRNAs (62):
- hsa-miR-122-3p
- hsa-miR-1260b
- hsa-miR-1303
- hsa-miR-1321
- hsa-miR-1827
- hsa-miR-186-5p
- hsa-miR-192-5p
- hsa-miR-193b-3p
- hsa-miR-21-5p
- hsa-miR-215-5p
- hsa-miR-23b-3p
- hsa-miR-2681-3p
- hsa-miR-335-5p
- hsa-miR-3664-3p
- hsa-miR-3675-3p
- hsa-miR-377-5p
- hsa-miR-3929
- hsa-miR-4270
- hsa-miR-4433a-3p
- hsa-miR-4441
- hsa-miR-4453
- hsa-miR-4478
- hsa-miR-4538
- hsa-miR-4649-3p
- hsa-miR-4682
- hsa-miR-4684-5p
- hsa-miR-4695-5p
- hsa-miR-4722-5p
- hsa-miR-4739
- hsa-miR-4756-5p
- hsa-miR-4768-3p
- hsa-miR-485-5p
- hsa-miR-500a-3p
- hsa-miR-510-5p
- hsa-miR-512-5p
- hsa-miR-548ac
- hsa-miR-548ae-3p
- hsa-miR-548ah-3p
- hsa-miR-548aj-3p
- hsa-miR-548am-3p
- hsa-miR-548aq-3p
- hsa-miR-548bb-3p
- hsa-miR-548d-3p
- hsa-miR-548h-3p
- hsa-miR-548j-3p
- hsa-miR-548x-3p
- hsa-miR-548z
- hsa-miR-5690
- hsa-miR-6086
- hsa-miR-665
- hsa-miR-6753-5p
- hsa-miR-6754-5p
- hsa-miR-6771-3p
- hsa-miR-6808-5p
- hsa-miR-6884-5p
- hsa-miR-6893-5p
- hsa-miR-7113-5p
- hsa-miR-7160-5p
- hsa-miR-8077
- hsa-miR-9-5p
- hsa-miR-940
- hsa-miR-98-5p
